Organism: Homo sapiens
Source: Probes & Drugs

Targets (14):
- ADORA1 (adenosine A1 receptor): biochemical pActivity 5.75; cellular pActivity 5.0
- ADORA2A (adenosine A2a receptor): biochemical pActivity 5.09; cellular pActivity 5.47
- ADORA2B (adenosine A2b receptor): biochemical pActivity 5.09; cellular pActivity 5.47
- ADORA3 (adenosine A3 receptor): cellular pActivity 4.89
- CYP1A2 (cytochrome P450 family 1 subfamily A member 2): biochemical pActivity 4.7
- CYP3A4 (cytochrome P450 family 3 subfamily A member 4): biochemical pActivity 7.4
- NFKB1 (nuclear factor kappa B subunit 1): biochemical pActivity 6.0
- PI4K2A (phosphatidylinositol 4-kinase type 2 alpha): biochemical pActivity 5.14
- PI4K2B (phosphatidylinositol 4-kinase type 2 beta): biochemical pActivity 5.14
- PI4KA (phosphatidylinositol 4-kinase alpha): biochemical pActivity 5.14
- PI4KB (phosphatidylinositol 4-kinase beta): biochemical pActivity 5.14
- SMN1 (survival of motor neuron 1, telomeric): biochemical pActivity 6.65
- TDP1 (tyrosyl-DNA phosphodiesterase 1): biochemical pActivity 7.75
- THPO (thrombopoietin): biochemical pActivity 5.0

Compound: NSC19486
